Transcription factor: ZNF695 (zinc finger protein 695)
Species: Homo sapiens
Database: ChEA3 tissue library, ovary
Content: genes co-expressed with the factor in samples of this tissue

Co-expressed genes (300):
RP11-643G16.4, RP11-530A18.1, VN1R108P, RP11-411B10.8, UBE2NP1, RP11-297L17.6, PTGES3P4, MAIP1, PLS3, RP11-154P18.2, RP1-281H8.3, RPS3AP24, RP11-146N23.1, ASS1P12, LYPD8, RP11-84O12.2, OSTN, RP11-478L17.1, ARSFP1, TPT1P13, RP11-552O4.2, CTSL3P, SRP68P2, UCMA, RAD17P1,
KRT16P4, OR5J1P, RP11-2J18.1, RP11-262D11.2, CTD-2014N11.1, RP11-1360M22.10, RP11-325M4.2, AC092646.2, RPS24P6, SLX9P1, RP11-334A14.2, RP11-14J7.7, PSAT1P1, AP000925.2, RANP7, RP11-382N13.3, RP11-90H3.2, MYMK, ANXA2P1, RPS4XP10, RP11-165H4.2, OR7E105P, AC027612.1, RPL21P43, RP3-341D10.1,
RAP1AP, CTA-440B3.1, EIF5AP2, CFAP53, RPL7P38, RP11-536C10.10, NT5CP1, AP000721.4, RPL31P12, USP17L5, RP11-445P17.5, USP17L27, USP17L28, USP17L29, USP17L30, RPL21P17, WWP1P1, PA2G4P4, RP11-278C7.1, MAGOH2P, RPL23AP21, AC004967.7, TERF2IP, MYL12BP1, AC115115.4,
CSTF3, RP11-346J10.3, CTC-543D15.1, PHB1P8, AC010468.1, SYF2P2, OR13E1P, CFAP144, RP4-562J12.1, RP11-451O13.1, TCEAL2, MOXD1, ATF4, LRRC37A15P, RP11-363H12.1, ALG1L8P, C8orf48, NPM1P19, RPL5P34, AC092155.1, FTH1P10, C5orf46, BRD7P2, CTD-3105H18.18, FKBP4P1,
IGLV2-34, SMURF2P1, AP1B1P1, NUDT10, RP11-113D6.10, RP11-411B10.4, SLC6A4, CCT6P4, KMT5A, USP17L12, ZNF491, RP11-568G11.4, LUC7L2, RP4-635A23.4, CRHR1, RPL24P8, OR56A4, LRIF1, KIR2DS5, BANF1P3, TREML1, SIRT1, DSN1, NCR2, GUCA1B,
KRT8P29, WDR82P2, UBE2T, FH, PTMAP3, ZFP2, RP11-864N7.2, ENPP7P6, AC012501.3, DHFRP1, RP11-130L8.3, RPL7P37, GINS1, CENPA, TBCE, RP11-673E1.3, NIPA2P1, BSND, OR2K2, NPM1, TSNAXIP1, UCHL5, ERH, PTGES3, PHTF2,
HNRNPA1P16, SGTB, IQCB1, VCX3B, ATP5F1AP10, CDK1, H2AZ1, PCLAF, NUFIP1P1, GRPEL2, ZBTB2, CTD-2124B8.2, RP11-92K2.2, MTMR7, TMPOP2, RASGEF1A, DYNLL1, XX-CR54.1, RAN, CKS1B, EN1, COIL, NAPSA, SNRPF, ARL13A,
LAPTM4BP1, SNRPE, THUMPD3, C5orf34, ASCC1, LEPR, ZNF32, WASF3, NPM1P37, ZBED11, ENOPH1, NPM1P5, GPN3, AC013470.8, ZBTB21, FMN2, CNOT7, HMGB1P26, LBR, TMSB15A, PMS2P9, VRK1, STX2, CACYBP, CHCHD4P3,
FAM161B, RDH14, MOCS2, PCMT1, AC010980.2, SNRPB2, MGME1, DUT, RPAP3, C4orf46, TXNDC17, HSPD1, CTCF, RP11-2H8.3, MORN2, DDX20, HINT2, NUCKS1, KCNK7, UBE2C, CHMP2A, RPS3AP6, UBE2D2, VN1R42P, PIP5K1A,
AC007325.3, AC023491.1, PSMD14, MCM10, GAPDHP60, MAGOH, NPM1P8, TSPAN2, IFTAP, TMSB15B, ALDH7A1, ZWINT, STK38, KLF2P1, RPS3AP49, GPSM2, ACTBP7, KNSTRN, VWC2L, TSEN15, KRTAP5-7, RP11-685B14.1, EIF2S2, SRSF9, BNIP3P11,
RFC3, BUB1B, ARPC3, WDR53, ABHD17B, SMNDC1, RDM1, KCTD9P4, DSTN, PSMD10, RTN3P1, SNRPG, DPM1, GSPT1, DENR, SNX24, METAP2, SRL, NANP, UBTD2, LRRC8D, METAP1, IARS2, HELLS, NDC1,
HNRNPC, ZFP91, FAM149B1, SKA2, HSPA4, AAGAB, CCNT1, CISD1, RP11-423E7.1, DCK, GTF2A2, TXNL1, FUNDC1, POLRMTP1, LMNB1, ADAMTSL5, DEPDC1B, RP11-124L9.6, CDCA2, IGLV1-50, SLC25A43, SET, PPP3R1, PMS2P10, PIMREG
